Organism: Homo sapiens
Source: ChEA3 tissue library, endocrine glands
Content: genes co-expressed with the factor in samples of this tissue

Co-expressed genes (300):
HRCT1, H2AC10P, RP4-614C10.1, SETP3, GNAT2, TMPRSS5, HNRNPCL4, AC011295.1, BPIFA4P, PITX2, HNRNPCL3, RP11-554D15.2, LONRF2P2, AC003002.4, RP11-259G18.1, AC067940.1, OR10AE3P, CYCSP26, CRCT1, PPDPFL, GTF2F2P2, MYADML2, RP11-720N19.1, SUPT20HL1, TGM7,
TMPRSS11E, BCRP8, SGCG, ZNRF2P3, SOX21, ANKRD34C, LRRC53, DIPK1C, RP11-382B18.3, FAM74A3, OR2K2, CH17-124M20.1, TLK1P1, ZNF324B, RP11-54F2.1, ROPN1, AC026954.6, FCF1P1, SAXO1, KLHL38, APOA5, PXT1, CLCA1, AL022578.1, RP11-475E11.9,
DEFA4, KLF1, TRAV10, FXYD3, PMS2P7, RTL3, RP11-311D14.1, AC005077.8, TRIM80P, BTBD10P2, RP11-797J4.1, MAB21L1, H2BC20P, CERS3, APOA4, ANKRD36BP1, RP11-573M3.3, RP11-343C2.10, TRBV10-3, SOX2, RP11-336N8.3, SOX3, ANKRD34A, RP11-90E9.1, RBM14-RBM4,
HDC, SMR3B, FBXO39, ADRB2, TREHP1, RPL12P2, HSD11B1, LNP1, CLC, RP4-791K14.2, TNMD, MYPN, CTD-2006C1.13, VN1R83P, FXYD1, HOXA13, RFESD, H3C6, RNF39, BNIP3P39, AC003002.6, H3-7, RP11-211G3.2, SUMO2P17, SMPX,
TULP1, UCP3, LRRC14B, RP11-540D14.8, CTD-3222D19.2, SOX10, U91328.2, CAPNS2, GSC, RAB4B-EGLN2, TRAV26-2, C12orf42, HMGB3P22, RPS6P7, CDC42P1, ENPP7P2, KRT6B, TRAV4, WRAP53, ABRA, PKDREJ, PACSIN1, AC092570.3, AC008694.3, MTCO1P48,
PAX7, PMS2CL, RP11-578F21.1, BEST3, LOC100421166, RP11-383G6.4, ASB2, RP11-3K24.3, CAV3, NTF4, C2CD4B, SPRR3, CTD-2224J9.8, PCDHB6, PMS2P2, GPR87, AC004076.9, NPM1P24, NKX2-3, ANKRD2, AC008268.2, CIMAP1A, LIN28AP1, RP11-195F19.5, ADGRF3,
SLC26A3, AL590762.11, AC099535.4, ADRB1, SEPTIN7P9, RTL1, ITPRID1, ELF5, SALL4P7, CH17-270A2.2, SDR16C5, PCARE, UBTFL8, USP43, NANOGNBP2, FP325317.1, CYP2J2, PRPF3, CHRNG, NKX3-2, CACNG1, ZBED8, ASPN, H3C11, EIF1AX,
WNT2, ZGPAT, SMTNL2, C6orf52, H2AC12, PMS2P1, ZC3H11B, SLU7, CTD-2554C21.1, APOBEC2, PACSIN3, TFAP2B, AC069368.3, SDR42E2, MUC7, MAGED4, ING1, ZNF8-ERVK3-1, DNAJB4, ABCB5, ATF1, ARHGAP11B, MFSD8, SLC39A2, TRIM13,
CRYBB3, H2BC16P, AL358113.1, RP11-723O4.6, CSF3, RP11-268I9.1, TRAF6, KERA, H4C16, CAPN6, TMEM69, F2, HELQ, NPPC, NAP1L1P2, TFAP2C, TFAP2A, C19orf81, RP11-210N13.1, CDH15, PUS1, CTC-441N14.4, CLDND2, PDE4D, CCR10,
METTL1, TLE4, TUBA5P, CEP83, CCT6B, MYOZ2, ADCYAP1, ANKRD35, RPS2P45, H2BC7, SNHG33, CCNK, ASB5, TBC1D23, NPM1P14, ALDOB, ZIC4, RP11-763B22.7, EGFLAM, LMOD2, MESTP1, HES1, HSD3BP5, DBP, BMP4,
SLC10A1, MLIP, DNAJB12, CILP, CTD-2135J3.4, MFAP5, ZNF474, AKR7A3, RP11-729L2.2, HNF4G, CHEK2P2, H2BC21, HNRNPA1P69, RP11-174O3.3, PPP1R3D, MFRP, AC000078.5, RP11-849F2.7, POU5F1P3, ANGPTL7, RBM14, HCRTR1, PON3, CHUK, H2BC15,
TEX22, OLFM4, RPL32P3, JPH1, EEF1A1P2, CTB-52I2.4, IL32, TCF15, RBAK-RBAKDN, ICOS, SEMA6C, IWS1, RP3-472M2.2, ATP6V1B1, ZNF586, RBFOX1, EAPP, PPM1B, MN1, CNOT4, TRAT1, LRRC26, HEY1, AC018755.18, PRMT1P1

Transcription factor: FOXA1 (forkhead box A1)
